opsonin binding
Sus scrofa, Gene Ontology annotations

Binding to an opsonin, such as a complement component or antibody, deposited on the surface of a bacteria, virus, immune complex, or other particulate material.

Identifier: GO:0001846
Parent terms: is a protein binding
Child terms with annotated genes: complement component C1q complex binding (7); complement component C3b binding (2); complement component C4b binding (1)
Aspect: molecular function
Evidence codes: IEA electronic annotation

Genes annotated directly (1):
- ITGAV (integrin subunit alpha V): contributes to, IEA

Further genes annotated to more specific terms (10):
- APCS (amyloid P component, serum)
- A0A8W4FJ20
- MASP2 (MBL associated serine protease 2)
- PTX3 (pentraxin 3)
- PHB1 (prohibitin 1)
- CALR (calreticulin)
- MEGF10 (multiple EGF like domains 10)
- LOC396842 (C-reactive protein, pentraxin-related)
- CFH (complement factor H)
- CD93 (CD93 molecule)
